Organism: Homo sapiens
Source: Harmonizome dataset PFOCR Pathway Figure Associations 2024
Set type: pathway
Association: protein-pathway associations extracted from figures in published literature
Measurement: association by literature curation

Genes (7):
PSME4 HLA-G PSMD12 HLA-A NEDD4 PSMD3 PSME3

Gene set: PMC2148057__F8
Proteosomal degradation pathway (Pathway Figure Optical Character Recognition, )
Study: PMC2148057
Link: https://pfocr.wikipathways.org/figures/PMC2148057__F8.html
